Organism: Gallus gallus
Source: Gene Ontology annotations
Aspect: molecular function
Evidence codes: IBA biological aspect of ancestor; IEA electronic annotation

Genes annotated directly (1):
- AGA (aspartylglucosaminidase): enables, IEA; IBA

GO term: N4-(beta-N-acetylglucosaminyl)-L-asparaginase activity
Catalysis of the reaction: N(4)-(beta-N-acetyl-D-glucosaminyl)-L-asparagine + H2O = N-acetyl-beta-D-glucosaminylamine + L-aspartate + H+.
Identifier: GO:0003948
Parent terms: is a hydrolase activity, acting on carbon-nitrogen (but not peptide) bonds, in linear amides
